Organism: Xenopus tropicalis
Source: Gene Ontology annotations
Aspect: biological process
Evidence codes: IEA electronic annotation

Genes annotated directly: acts upstream of or within, IEA (4):
pnp upp2 upp1 mtap

Further genes annotated to more specific terms (20):
ada, ada.2, ada2, adi1, adk, ahcy, ahcyl2, apip, cda, dera, enoph1, hprt1, macrod1, macrod2, mapda, mri1, nt5c1a, pgm2, prtfdc1, tymp

GO term: nucleoside metabolic process
The chemical reactions and pathways involving a nucleoside, a nucleobase linked to either beta-D-ribofuranose (a ribonucleoside) or 2-deoxy-beta-D-ribofuranose, (a deoxyribonucleoside), e.g. adenosine, guanosine, inosine, cytidine, uridine and deoxyadenosine, deoxyguanosine, deoxycytidine and thymidine (= deoxythymidine).
Identifier: GO:0009116
Synonyms: nucleoside metabolism
Parent terms: is a nucleobase-containing small molecule metabolic process; is a carbohydrate derivative metabolic process
Child terms with annotated genes: pyrimidine nucleoside metabolic process (4); ribonucleoside metabolic process (20); 2'-deoxyribonucleoside metabolic process (3); nucleoside biosynthetic process (9); nucleoside catabolic process (9); purine nucleoside metabolic process (19)
